Disease: uveal melanoma
Species: Rattus norvegicus
Database: Rat Genome Database disease ontology annotations
Description: A uveal cancer that has material basis in uvea pigment cells.
Identifier: DOID:6039
Synonyms: melanoma of uvea
Parent terms: is a melanoma; is a uveal cancer
Evidence codes: ISO sequence orthology; ISS sequence or structural similarity

Genes annotated directly (132):
- Tcof1 (treacle ribosome biogenesis factor 1): ISO from ClinVar PMID:25741868
- Cep63 (centrosomal protein 63): ISO from ClinVar PMID:18414213
- Col9a3 (collagen type IX alpha 3 chain): ISO from ClinVar PMID:25741868
- Tmem127 (transmembrane protein 127): ISO from ClinVar PMID:25741868
- Dld (dihydrolipoamide dehydrogenase): ISO from ClinVar PMID:25741868
- Serpinf1 (serpin family F member 1): severity, ISO PMID:23793989
- Birc7 (baculoviral IAP repeat-containing 7): exacerbates, ISO PMID:31964418
- Tcf3 (transcription factor 3): ISO from ClinVar PMID:25741868
- Wdr36 (WD repeat domain 36): ISO from ClinVar PMID:28492532
- Adamts17 (ADAM metallopeptidase with thrombospondin type 1 motif, 17): ISO from ClinVar PMID:25741868
- Nt5c3a (5'-nucleotidase, cytosolic IIIA): ISO from ClinVar PMID:25741868
- Recql4 (RecQ like helicase 4): ISO from ClinVar PMID:17576681
- Actg1 (actin, gamma 1): ISO from ClinVar PMID:24033266
- Fat1 (FAT atypical cadherin 1): ISO from ClinVar PMID:25741868
- Crp (C-reactive protein): disease progression, ISO PMID:23057648
- Kdm5b (lysine demethylase 5B): severity, ISO PMID:22669717
- Exosc9 (exosome component 9): ISO from ClinVar PMID:16199547
- Mki67 (marker of proliferation Ki-67): ISO from ClinVar PMID:25741868
- Gfm1 (G elongation factor, mitochondrial 1): ISO from ClinVar PMID:25741868
- Pramex1 (PRAME like, X-linked 1): severity, ISO PMID:27486988
- Abcb6 (ATP binding cassette subfamily B member 6): ISO from ClinVar PMID:25741868
- Alg1 (ALG1, chitobiosyldiphosphodolichol beta-mannosyltransferase): ISO from ClinVar PMID:25741868
- Usp18 (ubiquitin specific peptidase 18): ISO from ClinVar PMID:25741868
- Taf15 (TATA-box binding protein associated factor 15): ISO from ClinVar PMID:25741868
- Afg2a (AAA ATPase AFG2A): ISO from ClinVar PMID:25741868
- Il17rc (interleukin 17 receptor C): ISO from ClinVar PMID:25741868
- Mrps7 (mitochondrial ribosomal protein S7): ISO from ClinVar PMID:28492532
- Dock2 (dedicator of cytokinesis 2): ISO from ClinVar PMID:25741868
- Eno3 (enolase 3): ISO from ClinVar PMID:28492532
- Phgdh (phosphoglycerate dehydrogenase): ISO from ClinVar PMID:25741868
- Aars2 (alanyl-tRNA synthetase 2, mitochondrial): ISO from ClinVar PMID:28492532
- Cep83 (centrosomal protein 83): ISO from ClinVar PMID:25741868
- Megf10 (multiple EGF-like domains 10): ISO from ClinVar PMID:28492532
- Nbea (neurobeachin): ISO from ClinVar PMID:25741868
- Pde10a (phosphodiesterase 10A): ISO from ClinVar PMID:25741868
- Impg1 (interphotoreceptor matrix proteoglycan 1): ISO from ClinVar PMID:28492532
- Syne1 (spectrin repeat containing nuclear envelope protein 1): ISO from ClinVar PMID:25401298
- Hacd1 (3-hydroxyacyl-CoA dehydratase 1): ISO from ClinVar PMID:28492532
- Washc5 (WASH complex subunit 5): ISO from ClinVar PMID:25741868
- Stt3a (STT3 oligosaccharyltransferase complex catalytic subunit A): ISO from ClinVar PMID:25741868
- Scn1b (sodium voltage-gated channel beta subunit 1): ISO from ClinVar PMID:17576681
- Ppib (peptidylprolyl isomerase B): ISO from ClinVar PMID:25741868
- Mapk8ip3 (mitogen-activated protein kinase 8 interacting protein 3): ISO from ClinVar PMID:25741868
- Serpine1 (serpin family E member 1): treatment, ISO PMID:9326241
- Ncor2 (nuclear receptor co-repressor 2): ISO from ClinVar PMID:25741868
- Kit (KIT proto-oncogene receptor tyrosine kinase): ISO from ClinVar PMID:25741868
- Trappc9 (trafficking protein particle complex subunit 9): ISO from ClinVar PMID:25741868
- Jag2 (jagged canonical Notch ligand 2): ISO from ClinVar PMID:25741868
- Xrcc4 (X-ray repair cross complementing 4): ISO from ClinVar PMID:28492532
- Cysltr2 (cysteinyl leukotriene receptor 2): ISO from CTD PMID:27089179
- Smarcal1 (SNF2 related chromatin remodeling annealing helicase 1): ISO from ClinVar PMID:25741868
- Cc2d2a (coiled-coil and C2 domain containing 2A): ISO from ClinVar PMID:25741868
- Aldh7a1 (aldehyde dehydrogenase 7 family, member A1): ISO from ClinVar PMID:25741868
- Rpgr (retinitis pigmentosa GTPase regulator): ISO from ClinVar PMID:24033266
- Eif1ax (eukaryotic translation initiation factor 1A, X-linked): ISO from CTD PMID:23793026
- Mbd4 (methyl-CpG binding domain 4 DNA glycosylase): ISO from CTD; ISO from ClinVar PMID:25741868 | susceptibility, ISO from OMIM
- Ift122 (intraflagellar transport 122): ISO from ClinVar PMID:25741868
- Lama5 (laminin subunit alpha 5): ISO from ClinVar PMID:25741868
- Ak2 (adenylate kinase 2): ISO from ClinVar PMID:28492532
- Lacc1 (laccase domain containing 1): ISO from ClinVar PMID:25741868
- Cps1 (carbamoyl-phosphate synthase 1): ISO from ClinVar PMID:22173106
- Whrn (whirlin): ISO from ClinVar PMID:24033266
- Chd1l (chromodomain helicase DNA binding protein 1-like): ISO from ClinVar PMID:28492532
- Grm1 (glutamate metabotropic receptor 1): ISS from MouseDO
- Mfn2 (mitofusin 2): ISO from ClinVar PMID:16043786
- Stat2 (signal transducer and activator of transcription 2): ISO from ClinVar PMID:25741868
- Sik1 (salt-inducible kinase 1): ISO from ClinVar PMID:25741868
- Igf1 (insulin-like growth factor 1): disease progression, ISO PMID:23197685
- Polr3a (RNA polymerase III subunit A): ISO from ClinVar PMID:25741868
- Dnase1l3 (deoxyribonuclease 1L3): ISO from ClinVar PMID:25741868
- Dbt (dihydrolipoamide branched chain transacylase E2): ISO from ClinVar PMID:25741868
- Pik3cd (phosphatidylinositol-4,5-bisphosphate 3-kinase, catalytic subunit delta): ISO from ClinVar PMID:25741868
- Mme (membrane metallo-endopeptidase): ISO from ClinVar PMID:25741868
- Cyp2d4 (cytochrome P450, family 2, subfamily d, polypeptide 4): ISO from ClinVar PMID:15159443
- Pigt (phosphatidylinositol glycan anchor biosynthesis, class T): ISO from ClinVar PMID:25741868
- Skic2 (SKI2 subunit of superkiller complex): ISO from ClinVar PMID:24033266
- Pfkm (phosphofructokinase, muscle): ISO from ClinVar PMID:28492532
- P3h1 (prolyl 3-hydroxylase 1): ISO from ClinVar PMID:25741868
- Auh (AU RNA binding methylglutaconyl-CoA hydratase): ISO from ClinVar PMID:25741868
- Cog2 (component of oligomeric golgi complex 2): ISO from ClinVar PMID:25741868
- Coasy (Coenzyme A synthase): ISO from ClinVar PMID:25741868
- Arsl (arylsulfatase L): ISO from ClinVar PMID:25741868
- Vps35 (VPS35 retromer complex component): ISO from ClinVar PMID:25741868
- Lamc3 (laminin subunit gamma 3): ISO from ClinVar PMID:25741868
- Atrn (attractin): ISO from ClinVar PMID:25741868
- Cubn (cubilin): ISO from ClinVar PMID:25741868
- Plcb4 (phospholipase C, beta 4): ISO from CTD PMID:27089179; ISO from ClinVar PMID:31186267
- Map3k6 (mitogen-activated protein kinase kinase kinase 6): ISO from ClinVar PMID:25741868
- Hadhb (hydroxyacyl-CoA dehydrogenase trifunctional multienzyme complex subunit beta): ISO from ClinVar PMID:25741868
- Pgm2 (phosphoglucomutase 2): ISO from ClinVar PMID:25741868
- Dnajc21 (DnaJ heat shock protein family (Hsp40) member C21): ISO from ClinVar PMID:25741868
- RT1-CE13 (RT1 class I, locus CE13): severity, ISO PMID:9286277
- Ndufv3 (NADH:ubiquinone oxidoreductase subunit V3): ISO from ClinVar PMID:24033266
- Glb1 (galactosidase, beta 1): ISO from ClinVar PMID:10737981
- Vegfa (vascular endothelial growth factor A): ISO PMID:11914216
- Inpp5k (inositol polyphosphate-5-phosphatase K): ISO from ClinVar PMID:25741868
- Nrxn2 (neurexin 2): ISO from ClinVar PMID:25741868
- Ndufs4 (NADH:ubiquinone oxidoreductase subunit S4): ISO from ClinVar PMID:28492532
- Tfg (trafficking from ER to golgi regulator): ISO from ClinVar PMID:25741868
- Jmjd6 (jumonji domain containing 6, arginine demethylase and lysine hydroxylase): ISO from CTD PMID:30619488
- Slc45a2 (solute carrier family 45, member 2): ISO from ClinVar PMID:18463683
- Bap1 (BRCA1 associated deubiquitinase 1): ISO from OMIM; ISO from CTD PMID:21874000; ISO from ClinVar PMID:21874000 | disease progression, ISO PMID:25147369
- Vldlr (very low density lipoprotein receptor): ISO from ClinVar PMID:25741868
- Il12rb1 (interleukin 12 receptor subunit beta 1): ISO from ClinVar PMID:28492532
- Wdr35 (WD repeat domain 35): ISO from ClinVar PMID:25741868
- Dctn1 (dynactin subunit 1): ISO from ClinVar PMID:19506225
- Mcam (melanoma cell adhesion molecule): disease progression, ISO PMID:19958117
- Chek2 (checkpoint kinase 2): ISO from ClinVar PMID:21876083
- Lama1 (laminin subunit alpha 1): ISO from ClinVar PMID:25741868
- Tsc2 (TSC complex subunit 2): ISO from ClinVar PMID:24033266
- Ift81 (intraflagellar transport 81): ISO from ClinVar PMID:25741868
- Zfyve27 (zinc finger FYVE-type containing 27): ISO from ClinVar PMID:16826525
- Fbn2 (fibrillin 2): ISO from ClinVar PMID:18414213
- Pacs2 (phosphofurin acidic cluster sorting protein 2): ISO from ClinVar PMID:25741868
- Eif2ak4 (eukaryotic translation initiation factor 2 alpha kinase 4): ISO from ClinVar PMID:28492532
- Pign (phosphatidylinositol glycan anchor biosynthesis, class N): ISO from ClinVar PMID:25741868
- Dnajc13 (DnaJ heat shock protein family (Hsp40) member C13): ISO from ClinVar PMID:25741868
- Nubpl (NUBP iron-sulfur cluster assembly factor, mitochondrial): ISO from ClinVar PMID:28492532
- Clcn2 (chloride voltage-gated channel 2): ISO from ClinVar PMID:25741868
- Sf3b1 (splicing factor 3b, subunit 1): ISO from CTD PMID:23313955; ISO from ClinVar PMID:25741868
- Rps29 (ribosomal protein S29): ISO from ClinVar PMID:25741868
- Cwf19l1 (CWF19 like cell cycle control factor 1): ISO from ClinVar PMID:25741868
- Ccdc88c (coiled-coil and HOOK domain protein 88C): ISO from ClinVar PMID:18414213
- Mgat1 (alpha-1,3-mannosyl-glycoprotein 2-beta-N-acetylglucosaminyltransferase): ISO from ClinVar PMID:25741868
- Gna11 (G protein subunit alpha 11): ISO from CTD PMID:22733540
- Brca2 (BRCA2, DNA repair associated): susceptibility, ISO PMID:22187320
- Slc39a7 (solute carrier family 39 member 7): ISO from ClinVar PMID:25741868
- Gnaq (G protein subunit alpha q): ISO from CTD PMID:22733540
- Actn4 (actinin alpha 4): ISO from ClinVar PMID:25741868
- Uchl1 (ubiquitin C-terminal hydrolase L1): ISO from ClinVar PMID:25741868
- Kdr (kinase insert domain receptor): disease progression, ISO PMID:21984395
- Piga (phosphatidylinositol glycan anchor biosynthesis, class A): ISO from ClinVar PMID:10087994

Genes annotated directly: ISO from ClinVar (665):
Aatf, Abca2, Abca8a, Abcb5, Abcg1, Accs, Accsl, Acly, Acot12, Acsbg1, Acsl6, Actr1a, Actr8, Adam23, Adam33, Adamts7, Adck2, Adgrb3, Ahctf1, Ahdc1, Ahnak2, Aimp1, Airim, Akr1e2, Aldh16a1,
Alkbh3, Alkbh7, Anapc4, Angel1, Angel2, Ankdd1a, Ankrd6, Anks3, Ap2a1, Apex1, Aplf, Aplp1, Appl2, Araf, Arel1, Arrb1, Art1, Asb2, Asphd2, Astn2, Atat1, Atf7ip, Atf7ip2, Atg12, Atg2a,
Atg4c, Atg9a, Atp13a1, Atp6v0a1, Atp6v1c1, Atrnl1, Atxn3, Atxn7l3, Batf3, Bbs4, Bbs7, Bdh1, Bin3, Birc6, Bltp2, Brms1, Brsk2, C10h16orf89, C13h1orf105, C19h19orf53, C1s, C7h22orf23, C8g, Caap1, Camta2,
Capza1, Carm1, Cast, Ccdc110, Ccdc13, Ccdc18, Ccdc88a, Cchcr1, Cd2ap, Cd44, Cd6, Cd81, Cdc27, Cdc37, Cdc42bpb, Cdh19, Cdh4, Cdhr2, Cdk15, Cdk16, Cdk2ap1, Cds2, Cdyl, Celf5, Celf6,
Cenpi, Cep131, Cep164, Cep170b, Cep43, Chac1, Chaf1a, Champ1, Chd1, Chpt1, Chtf18, Ciao2b, Cirbp, Cit, Clasp2, Clec16a, Clhc1, Cmtm7, Cnep1r1, Cnn3, Cnot8, Cntln, Cntrl, Col11a2, Col16a1,
Colgalt2, Copa, Copz1, Coq8a, Coro1c, Coro2b, Coxfa4l2, Cpne7, Cpne8, Cpo, Cpxm2, Cpz, Cracr2a, Creld2, Crocc, Crtac1, Crtc1, Crybg2, Csf1, Csgalnact2, Ctsw, Cux1, Cxxc1, Cyb5r1, Cyfip1,
Cyp20a1, Cyth3, Dcp1b, Ddx18, Ddx5, Ddx54, Ddx60, Decr2, Def8, Dhx30, Dis3l, Dnah14, Dnajc4, Dock1, Dph6, Dpy19l2, Dusp11, Dvl3, Dync1h1, Dyrk4, Ech1, Eef1a1, Efcab3, Efcab6, Ehbp1l1,
Ehmt2, Eif2ak1, Eif3d, Eif3f, Eif3i, Eif3l, Emc1, Eml2, Eml3, Endov, Enosf1, Epha5, Ephx2, Erap1, Erc1, Exoc3, Faap100, Fads1, Fam120b, Fam149a, Fam168a, Fam174a, Fam53a, Farp2, Fbxl18,
Fbxo44, Fbxw9, Fermt3, Fip1l1, Firrm, Flrt2, Flywch1, Fmnl2, Fnbp1, Fnta, Foxj3, Foxred1, Frg1, Fry, Fus, Fyn, Fzr1, G2, Gabpb2, Gabrg3, Gart, Gclm, Gcn1, Gem, Gemin5,
Get4, Gfpt2, Gins3, Git2, Glb1l, Glipr2, Glmn, Glt8d1, Gmip, Gnb1l, Golga3, Gpi, Gpx7, Gramd1a, Greb1, Grp, Gsta4, Gstm2, Gtf2f2, Gtf2ird1, Gtf3c1, Gtf3c3, Gtpbp4, H2az1, Hdlbp,
Hectd1, Hectd3, Helz, Hemk1, Herc2, Hhatl, Hint1, Hnrnpdl, Hnrnpu, Homer3, Hr, Hsp90ab1, Hspbap1, Ica1, Idh1, Ifrd1, Igsf11, Ikbke, Immp1l, Impa1, Impdh2, Inpp4b, Ints1, Ints3, Ints9,
Ip6k2, Ipo4, Irf9, Ist1, Itgax, Itpr3, Jak1, Jpt2, Kank1, Kansl2, Kat2a, Kat8, Kbtbd4, Kcnk2, Kctd9, Kdm2a, Kiaa1755, Kif11, Kif13a, Kif17, Kif1c, Kif26b, Kndc1, Kpna4, Kri1,
Ktn1, Lamp1, Laptm4a, Lctl, Lefty1, Leng8, Lgals4, Lin7b, Llph, Lman2l, Lmbr1, LOC130046242, Lrch4, Lrpprc, Lrrc1, Lrrc45, Lrrc73, Ltbp1, Lyar, Mad1l1, Mad2l2, Mael, Maf1, Magohb, Maml3,
Man2b2, Mapk6, Mapk8ip2, Mapre1, Mark4, Mcm5, Mcm7, Mcm8, Med31, Med8, Mettl8, Mfsd1, Mgat4b, Mgat5, Mgat5b, Mgrn1, Mknk2, Mok, Mpped2, Mrc2, Mrgbp, Mroh1, Mrpl14, Mrpl24, Mrpl27,
Mrpl38, Mthfd1l, Mus81, Mylk4, Myo10, Myo9b, Nae1, Narf, Nat10, Nbeal2, Nckap1, Nectin2, Nedd4, Neo1, Neu3, Nfe2l1, Nfe2l3, Nfx1, Nlrc5, Nlrp6, Nme4, Nmrk2, Nmt2, Nol6, Nop58,
Nploc4, Npm3, Nr2f6, Nrde2, Nsun3, Nup35, Nup54, Obscn, Ocel1, Odf2, Opalin, Oxsr1, P2rx4, P2rx6, Pabpc1, Pamr1, Pank3, Pank4, Parp4, Pask, Patl1, Paxbp1, Pcbp2, Pcnx1, Pcsk6,
Pcsk7, Pdcd11, Pde4dip, Pdxdc1, Pes1, Pfkl, Pfkp, Pgap6, Phactr4, Phf20l1, Pi4ka, Pip4p1, Pithd1, Pkd1l2, Pkn1, Pla1a, Plcg1, Pld2, Plxnb1, Plxnb2, Plxnb3, Pmel, Pnpt1, Poln, Polrmt,
Ppargc1b, Ppfia4, Ppil2, Ppp1r9b, Ppp2r5d, Ppp5c, Ppp6r2, Prex1, Prkca, Prkg2, Prkra, Proser3, Prpf40a, Prpf40b, Prrc2a, Psmd7, Psme1, Psmf1, Psph, Ptk7, Ptprm, Ptpru, Ptx4, Pus7, Pygb,
Pyroxd2, Qki, Qpct, Rab12, Rab17, Rab2b, Rab38, Rabep1, Rap1gap, Rapgef1, Rapgefl1, Rasal2, Rasip1, Raver1, Rbm28, Rbm39, Rbpms, Rc3h2, Rcl1, Rcor3, Rev3l, Rexo1, Rexo5, Rfc1, Rgs10,
Rilpl1, Rnf145, Rnf212, Rpl30, Rplp2, Rps16, Rps6ka2, Rpusd3, Rreb1, Rrp1, Rrp7a, RT1-Bb, RT1-CE16, RT1-CE5, RT1-DMb, RT1-Ha, RT1-Hb-ps1, RT1-M3-1, Rxrb, Sap130, Sap18, Sap30bp, Sar1b, Sarnp, Saxo4,
Scfd2, Scpep1, Scyl2, Sec24c, Selenbp1, Sema6a, Senp6, Setd5, Setdb1, Sfswap, Sgk1, Sgsm2, Sgsm3, Shc2, Sidt2, Siglec1, Sipa1, Sipa1l3, Sirpa, Sirt3, Sirt5, Ska2, Slc15a4, Slc25a10, Slc25a5-ps11,
Slc26a11, Slc29a2, Slc2a4rg, Slc37a3, Slc38a10, Slc38a3, Slc41a3, Slc44a2, Slc66a1, Slc6a15, Slc75a1, Slc7a1, Slc9d1, Slu7, Smc6, Smu1, Smyd3, Smyd4, Snapc4, Snx8, Spag16, Spag7, Spag9, Spata20, Spmip4,
Sptbn5, Ssna1, St3gal4, Stag3, Stard3, Stip1, Stk10, Stk32c, Stkld1, Strn3, Suds3, Suz12, Sv2a, Syne3, Synj2, Taf1c, Taok3, Tap1, Tap2, Tarbp1, Tbc1d16, Tbc1d17, Tbc1d32, Tbc1d5, Tbcd,
Tbl1x, Tbl3, Tcf7, Tcp1, Tesk1, Tex2, Tf, Tfpt, Tial1, Tigd3, Timmdc1, Tiprl, Tln1, Tm7sf3, Tmbim6, Tmc6, Tmem106c, Tmem117, Tmem120a, Tmem131l, Tmem141, Tmem165, Tmem266, Tmem63b, Tmem98,
Tmtc1, Tmtc4, Tmx3, Tnfrsf25, Tor2a, Tpr, Tpte2, Tpx2, Trappc10, Troap, Trpc3, Trpm1, Tsnare1, Tspan9, Ttc13, Ttc21a, Ttc38, Ttll1, Ttll12, Tube1, Tvp23b, Tyro3, Uaca, Ubqln1, Ubr5,
Ubxn1, Ugdh, Ulk4, Use1, Usp33, Usp34, Usp35, Vash1, Vegfb, Vps13d, Vps37c, Vps4a, Vps52, Vps9d1, Wdr54, Wdr88, Wnk2, Xpo7, Xrcc1, Yae1, Ypel3, Ythdc2, Zc3h18, Zc3h7a, Zcchc14,
Zfat, Zfp106, Zfp207, Zfp330, Zfp397, Zfp438, Zfp518b, Zfp597, Zfp703, Zfp78, Zfp873, Zfyve28, Zmym4, Zmym5, Zmynd12
